Cell type: Cancer cell, Serum, Gastric Adenocarcinoma
Species: Homo sapiens
Database: CellMarker 2.0
Cell Ontology: CL:0001064
Papers: Diagnostic significance of levamisole-resistant alkaline phosphatase in cytochemistry and immunocytochemistry. American journal of clinical pathology 1989 (PMID 2462783)
Tissue: Serum
Condition: Gastric Adenocarcinoma

Marker genes (1):
- Alkaline phosphatase: experiment (PMID 2462783)
